# mmu-miR-92b-3p

Organism: Mus musculus
Source: Enrichr library miRTarBase 2017
Set type: experimentally supported targets of a microRNA
Resource: http://mirtarbase.mbc.nctu.edu.tw/

Genes (13):
Btg2 Cd69 Chm Cpeb1 Il5ra Ncam2 Rhbdl3 Stk10 Tagap Timcc Xylt2 ZNF567 Zpbp
